Organism: Homo sapiens
Source: Enrichr library Jensen TISSUES
Set type: genes or proteins expressed in a tissue or cell type
Resource: http://tissues.jensenlab.org/

Genes (19):
TJP2 RCCD1 IL6R CTNND1 CGNL1 EXOC5 CNTN1 EXOC4 TJP3 TBC1D9B ST6GAL1 RAB11FIP2 RAB25 MYO5B SLC29A4 EXOC6 RAB11FIP1 LMAN2 HAS1

Gene list: MDCK_cell
